Organism: Homo sapiens
Source: Enrichr library lncHUB lncRNA Co-Expression
Set type: genes whose expression correlates most with the named gene across public RNA-seq samples
Resource: https://amp.pharm.mssm.edu/lnchub/

Genes (100):
A2ML1, ACER1, ALOX12B, ALOXE3, BNIPL, BPIFC, CAPNS2, CERS3, CIMAP2, CLDN17, CNFN, CRCT1, CRNN, CRYBG2, CSTA, CSTB, CTNNBIP1, CYSRT1, DENND2C, ENDOU, EPGN, EVPL, FAM25A, FAM25C, FAM25G,
GJB5, GLTP, GSDMA, IFFO2, IL1RN, IL36RN, IL38, IVL, JMJD7, KCNK7, KLC3, KLK10, KLK13, KPRP, KRT16, KRT3, KRT6C, KRT76, KRT78, KRT80, KRTDAP, LCE3A, LCE3D, LCE3E, LGALSL,
LY6G6C, LYPD3, LYPD5, MPZL3, NCCRP1, NKPD1, NLRX1, OVOL1, PGLYRP3, PKP3, PLA2G3, PLA2G4B, PLA2G4E, PLEKHN1, PPL, PRSS27, RAET1E, RNASE7, RNF222, RNF223, RNF225, S100A14, SACK1C, SACK1G, SBSN,
SCEL, SDR9C7, SFN, SLURP1, SPINK5, SPINK7, SPRR1A, SPRR1B, SPRR2A, SPRR2B, SPRR2D, SPRR2E, SPRR2G, SPRR5, SULT2B1, TGM1, TGM3, TGM5, TMEM154, TMEM40, TMEM79, USH1G, VSIG10L, ZNF185, ZNF750

Gene set: LINC02560
